HELENALIN
Homo sapiens, Probes & Drugs

Targets (17):
- AGTR1 (angiotensin II receptor type 1): biochemical pActivity 4.73
- ALDH1A1 (aldehyde dehydrogenase 1 family member A1): biochemical pActivity 4.6
- DDIT3 (DNA damage inducible transcript 3): biochemical pActivity 5.58
- FFP: biochemical pActivity 4.07
- GLA (galactosidase alpha): biochemical pActivity 4.4
- GPR55 (G protein-coupled receptor 55): biochemical pActivity 5.58
- HTT (huntingtin): biochemical pActivity 5.65
- MAPK1 (mitogen-activated protein kinase 1): biochemical pActivity 4.5
- MAPT (microtubule associated protein tau): biochemical pActivity 5.05
- MDM2 (MDM2 proto-oncogene): biochemical pActivity 6.38
- MYB (MYB proto-oncogene, transcription factor): cellular pActivity 5.62
- POLB (DNA polymerase beta): biochemical pActivity 4.0
- PTPN11 (protein tyrosine phosphatase non-receptor type 11): biochemical pActivity 5.35
- RORC (RAR related orphan receptor C): biochemical pActivity 5.5
- TERT (telomerase reverse transcriptase): cellular pActivity 5.4
- TGR: biochemical pActivity 4.6
- XBP1 (X-box binding protein 1): biochemical pActivity 5.61
